# lapatinib

Organism: Homo sapiens
Source: Harmonizome dataset CTD Gene-Chemical Interactions
Set type: chemical
Association: gene-chemical associations by manual literature curation
Measurement: association by literature curation

Genes (16):
ABCB11, AKT1, BIRC5, CCNA2, CCND1, CCNE1, CDK2, CDKN1B, EGFR, ERBB2, ERBB3, ESR1, MAPK1, MAPK3, MCM7, PARP1

Link: http://ctdbase.org/detail.go?type=chem&acc=C490728
